Organism: Homo sapiens
Source: Enrichr library Rummagene transcription factors
Set type: gene sets mined from supplementary tables of open-access papers
Resource: https://rummagene.com/

Genes (318):
FOXP1, EVL, SMURF2, NR1D1, ZNRF3, LRP1, EIF2B4, ZFHX3, TSKU, GPAT4, SPEN, BCL9, AZIN1, PDXK, ITPRIP, ISM2, MAP3K1, PRP4K, ALDH2, NEURL1B, PPP1R3E, NCAPD3, MT1X, MYO1B, STXBP2,
XXYLT1, PSMA6, ABLIM2, RTCB, PACSIN3, HEXB, AP3M1, SLC4A2, ARL2, H3-3A, PMF1-BGLAP, CEP63, SMIM29, B9D2, INKA2, KIF5B, SLC3A2, NTMT1, SLC45A4, CKS1B, TMEM222, FAM222A, AGFG2, FIP1L1, HNRNPU,
ARPP19, CDC14C, COA4, MC1R, BCOR, HIP1, HAUS8, NCOR2, CNN2, MYO1D, PFDN4, ZNF706, TSPAN13, ENGASE, PANK1, UPF3A, NELFCD, PIM1, NXPH3, TFAM, BAHCC1, UBE2D2, GTF2I, ARNT, FTL,
EEF1D, KLK6, PDPK1, ZMIZ1, PRKAR1A, PCGF6, BHLHA9, MYCL, OBP2A, RNF44, PDPK2P, NXF1, TMX4, SREBF1, CD2BP2, ZNF324, IRF7, CLSTN3, UBQLN1, NKD1, DLK1, SCRT2, FOSL2, SP9, NFATC4,
KLHL3, NCF4, KIF2A, UQCRHL, BCL11A, ZSWIM6, ADAT1, SMPD3, NAALADL2, SORBS1, CCR7, HLX, NAV2, CTSB, PLEKHO2, DGCR6, OAZ2, TRAPPC4, UBALD2, RBM6, CHP1, TMEM51, REV3L, ACVR1C, TCF4,
SLC25A10, SLC25A27, COA8, NR1D2, RAB3D, IRAK1BP1, HES1, PDLIM4, TEX44, TMEM98, CTIF, CPEB2, ZNF583, NR4A1, ACOT11, NOG, BBS9, PSD3, TMEM177, MRPL14, DLG2, SLC30A1, PLEKHA8P1, RPS27, ZNF503,
MYCLP1, TCF7, DGCR6L, GSK3A, COL4A1, ZNF703, ADCK1, HSPA13, ZBTB4, MLLT6, AMDHD1, BCL9L, FGF8, SHB, SRD5A3, BAIAP2, ITPRID2, CDKN2AIP, PNPLA2, PUM2, SMIM13, VPS13C, ORC4, POLRMT, SUPT4H1,
ZKSCAN5, AOPEP, IGDCC3, NPAS3, PHOSPHO1, EFR3B, FAAP20, IER5, ARRDC2, FBXO46, AAAS, GGH, MAML1, RABEP2, ANKRD46, HUWE1, NDNF, SKA2, CUEDC2, USP22, SP5, TMEM41B, NOTUM, KCNE1, MMP2,
NOS1AP, SLC25A28, GLS2, SP6, PAQR7, ZNF324B, NRBP1, SLC2A4, OGDH, QPCTL, PPP5C, PPDPF, KRT80, MAGED2, SLX4, UBASH3B, CSNK1A1, FYB1, VWA1, PYGO1, CEP57, PACS1, CD7, PLEKHA8, SLC38A2,
SIAH1, FUNDC2, NKX1-1, BACH2, CPPED1, PTPRG, NAB1, ARID3B, SNRPC, CDH24, PCNP, SMARCA4, ZNF775, FZD9, ING1, NDC1, SRSF1, APTX, NATD1, UQCRH, CCND1, PPID, FKBP5, LENG1, TASOR2,
PMF1, CDC14B, HINT3, DIAPH2, COL18A1, SNAPC4, PXYLP1, MINDY2, PLCG1, COTL1, WNT11, SSR2, TMEM192, GCNT1, EVA1C, NIBAN1, MSX2, IER3, AXIN2, TBC1D14, MBD6, TRIM8, PDIA4, ARHGAP31, PEMT,
H3-5, PDYN, RPL21, SWSAP1, MIA3, FPGS, APCDD1, KDM7A, KLF6, TTC8, KCNB1, GRHL3, CDK13, ITPR1, BHLHE40, KLF4, TGIF1, MT2A, YAF2, PROSER3, TXN2, SDCBP, NUP160, PXDC1, CYP2S1,
CDK5R1, RCC2, RASSF10, HSPA4, MED1, ST3GAL2, NFIA, TACC1, SGPP1, ACSBG2, TNRC18, ERGIC1, OBP2B, BCL6, CHST15, HOXC5, SHROOM1, PLXNB1

Gene set: PMC6744561-41467 2019 12125 MOESM7 ESM.xlsx-BRCA1 448 TCF7 Rep1 Sorted peak-Gene Name TCF7
Study: PMC6744561
